# adult olfactory receptor neuron Or85b

Organism: Drosophila melanogaster
Source: Alliance of Genome Resources curated wild-type expression

Adult olfactory receptor neuron (ORN) that expresses Or85b and Or85c (Benton et al., 2025). It responds to a few fruity odorants (Benton et al., 2025). It innervates antennal lobe glomerulus VM5d, bilaterally (Benton et al., 2025). It develops from an Nab precursor (Benton et al., 2025). Some of these cells have dendrites in antennal basiconic ab3 sensilla and some in ab11 sensilla (Benton et al., 2025). There are approximately 35 of these cells on each side (Benton et al., 2025).

Genes expressed here (2):
- Or85b (Odorant receptor 85b): (adult stage, in situ reporter) PMID:16139208; (adult stage, RNA in situ) PMID:16139208; 1 more
- Or98b (Odorant receptor 98b): (adult stage, in situ reporter) PMID:16139208

Identifier: FBbt:00007389
Synonyms: adult ORN Or85b; odorant receptor neuron Or85b; odorant receptor neuron VM5d; ORN (Or85b); ORN_VM5d
Parent terms: is a antennal olfactory receptor neuron of basiconic sensillum; is a bilateral antennal lobe receptor neuron
